# castration-resistant prostate carcinoma

Organism: Xenopus laevis
Source: Alliance of Genome Resources disease annotations
Evidence codes: IEA electronic annotation

A prostate carcinoma that is characterized by continued growth and spread despite the surgical removal of the testes or medical intervention to block androgen production.

Associated genes (7):
- akr1c3.L (aldo-keto reductase family 1, member C3 L homeolog): marker via orthology, IEA based on AKR1C3 (Hsa)
- nuf2.S (NDC80 kinetochore complex component NUF2 S homeolog): implicated via orthology, IEA based on NUF2 (Hsa)
- chd1.S (chromodomain helicase DNA binding protein 1 S homeolog): implicated via orthology, IEA based on CHD1 (Hsa)
- ccne2.L (cyclin E2 L homeolog): implicated via orthology, IEA based on CCNE2 (Hsa)
- nuf2.L (NDC80 kinetochore complex component NUF2 L homeolog): implicated via orthology, IEA based on NUF2 (Hsa)
- chd1.L (chromodomain helicase DNA binding protein 1 L homeolog): implicated via orthology, IEA based on CHD1 (Hsa)
- ccne2.S (cyclin E2 S homeolog): implicated via orthology, IEA based on CCNE2 (Hsa)

Identifier: DOID:0080909
Synonyms: Androgen Independent Prostatic Cancer; androgen-independent prostatic cancers; Androgen-Independent Prostatic Neoplasm; Androgen Independent Prostatic Neoplasms; Androgen Insensitive Prostatic Cancer; Androgen-Insensitive Prostatic Cancers
Parent terms: is a prostate carcinoma
